GO term: membrane tubulation
Species: Bos taurus
Database: Gene Ontology annotations
Description: A membrane organization process resulting in the formation of a tubular projection. This may face inwardly (as in tubular membrane invaginations) or outwardly (as in endosomal tubules).
Identifier: GO:0097749
Parent terms: is a membrane organization
Child terms with annotated genes: endosome membrane tubulation (2)
Aspect: biological process
Evidence codes: ISS sequence or structural similarity

Genes annotated directly (1):
- DNM2 (dynamin 2): involved in, ISS

Further genes annotated to more specific terms (2):
- SNX1 (sorting nexin 1)
- TMCC1 (transmembrane and coiled-coil domain family 1)
